# purine nucleosidase activity

Organism: Saccharomyces cerevisiae S288C
Source: Gene Ontology annotations
Aspect: molecular function
Evidence codes: IBA biological aspect of ancestor

Catalysis of the reaction: a N-D-ribosylpurine + H2O = a purine + D-ribose.

Genes annotated directly (1):
- URH1 (trifunctional uridine nucleosidase/nicotinamide riboside hydrolase/nicotinic acid riboside hydrolase): enables, IBA

Further genes annotated to more specific terms (1):
PNP1

Identifier: GO:0008477
Synonyms: purine nucleosidase reaction
Parent terms: is a hydrolase activity, hydrolyzing N-glycosyl compounds
Child terms with annotated genes: inosine nucleosidase activity (1)
